# HAND1 (heart and neural crest derivatives expressed 1)

Organism: Homo sapiens
Source: ChEA3 tissue library, cervix
Content: genes co-expressed with the factor in samples of this tissue

Co-expressed genes (300):
YWHAEP1, NUCKS1P1, ARL2BPP4, AC003682.17, TRAV26-1, AC009238.8, AC115115.4, RP11-72H11.1, RP11-37J13.1, CTC-559E9.13, RP11-343B22.2, RPL36AP55, HMGB3P27, IRX1P1, CTD-2561J22.3, AC171558.3, RP11-420O16.2, RP11-666A1.4, C1DP2, EIF4EP2, TAAR1, RP13-88F20.1, PDZPH1P, CCNQP3, RP11-138H8.4,
MAT1A, TRBV12-3, RBM43P1, OR13D1, RP11-726G23.11, HMGN2P41, DEFB4A, RP11-281O15.7, FKBP4P6, AC139143.2, RP11-1217F2.22, TREML5P, ANP32BP3, RP11-463C14.1, GPR68, RP11-340I6.5, CDC27P3, RP11-509P12.1, RP11-457D20.1, SFPQP1, LYPLA1P2, RP11-16E18.1, ABC13-47656900H15.1, XRCC6P3, RP11-321E2.7,
PRELID3BP1, RP3-347M6.2, TRIM64EP, PIP5K1P2, RP11-718B12.1, TRBV7-4, HAUS4P1, ACTBP12, SDCBPP3, HMGB3P6, AC098828.3, RPS16P8, SUMO1P3, RP11-321E2.9, RPL36AP40, GYG1P1, TUBAP1, AMD1P2, AC019097.7, BX255923.2, HMGB3P2, SUCLG2P2, UBE2HP1, RP11-736I10.2, TMEM161BP1,
CTB-60B18.22, PSMC1P6, RP11-265G8.3, RP11-529J17.3, UBE2NP1, AC008268.2, RP11-23F23.3, LCE2D, DEFB136, RP11-566K19.9, RP11-433P17.1, RP11-433O3.1, SMARCE1P5, RP11-432N13.2, TLK1P1, GAPDHP37, AC093166.2, ATP5F1AP1, AC015977.5, DRAP1, AC008155.1, CTD-2525I3.8, NHP2P2, AC114755.7, HMGN2P32,
CBLC, RP11-550I15.1, GAPDHP38, HMGN2P17, NCAPGP2, RP11-120I21.3, RP11-810K23.9, AC006328.9, IL36B, PTTG2, RP5-1132H15.2, CTD-3233P19.8, HMGB1P48, BNIP3P7, CTD-2272G21.2, RP3-369A17.2, RPL23AP69, RFESDP1, OR2A15P, RP11-308N19.5, SNX18P24, TMEM125, RP11-698E18.1, RPS12P24, RP11-73B8.2,
PEBP1P3, HMGN2P24, GHC-210E9.2, RIPPLY1, VSTM2L, HSPE1P8, ZNF402P, RPL35AP21, TXNP2, YWHAZP7, PRPF38AP1, RP13-379L11.3, TVP23BP2, RP11-341D18.2, AP000357.4, RGS14, FKBP4P2, UBE2V1P3, BCL2L1, FAM220BP, MDFI, GRK6P1, ABBA01000934.1, ZNF560, MRPL35P4,
AC005229.7, RP3-510O8.3, SNRPFP1, CTD-2515C13.1, RP11-162O14.1, RP11-162O14.2, RP6-22P16.1, KRT5, RP11-1236K1.8, CALM2P3, KRT8P2, RPS3AP33, CYCSP22, VN1R20P, KRT77, UBE2WP1, CBX3P1, RP11-533K11.1, PTPRZ1, GPAT2, SPINT2, RPS3AP9, SHROOM2, OR7E62P, ADH5P2,
ANO9, RP11-82H13.2, TRIM49C, AC006116.14, TPM3P2, PHB1P3, PPATP1, EEF1A1P27, PRELID3BP11, LRRC10B, RP4-742C19.12, SLC26A7, KLK9, TRBV20-1, RP11-24C14.1, RP11-444B24.2, RP11-21I4.2, LLFOS-48D6.2, HNRNPA3P1, RIPPLY2, SPRR4, KRT27, UBL5P4, AVPR1B, RP11-355K23B.1,
TPT1P3, RP11-259P15.3, MTND2P21, PAICSP3, KRT6A, HSPB1P2, ZNF355P, KRT19, RP11-289I10.2, SLITRK6, VSX2, RPS24P1, PSMC1P8, HNRNPCP10, YBX1P6, RP11-200A13.2, FKBP1A, NEUROD4, RP11-432M8.9, RP11-857B24.2, RP4-614C10.5, MICALL1, RP11-359H18.2, RP11-569A2.2, PARP4P2,
RBBP4P3, RP11-139G7.1, CNN2P4, COX6CP16, RPL5P9, NEFHP1, GDI2P1, PNLIPRP3, HNRNPA1P52, IMMTP1, SLC34A1, RYR1, BAK1, DSC3, RP11-752P2.2, ELOCP2, SEPHS1P4, TP63, F11R, RPSAP23, NECTIN1, PTPN1, SPINT1, PHB1P18, RP11-419M24.4,
LMNB2, MTND6P3, MAPK13, HK1, GPRIN2, DAB2IP, PABPC1P2, RPL23AP41, NPM1P10, ATP8B1, CLNS1AP1, CALM3, MAOA, TNC, AC254995.1, TFDP3, RP11-746P2.3, BICD2, PSMD2, UBE2V1P6, ZNF680P1, PLXNA2, P2RY2, CTD-2192J16.24, LDHAP5,
TLE1P1, ANKRD65, DYSF, LL0XNC01-221F2.2, CAP1, GM2AP1, IGKV1OR9-2, TUFMP1, GSTP1, PSMC1P9, MAGEE1, BNIP3P16, CAPN1, ACTRT2, CTD-2011G17.1, S100A14, CDC42EP5, PSMC1P1, AFAP1L2, RP11-28O3.1, AD000091.3, RP11-1348G14.7, RP11-362I1.2, FXYD3, SLC2A9
